YY1 (Homo sapiens): relations recorded in MSigDB transcription factor motif sets

YY1 controls expression of ABCE1; ABHD1; ABHD12; ACTG2; ACTN1; ACTR8; ACVR2A; ADAM11; ADGRL1; ADK; ADNP; ADO; AEBP2; AGER; AGPAT1; AIP; AKAP8; AKAP8L; AKIRIN2; AKT1S1; ALG12; ANAPC10; ANAPC4; ANGPTL5; ANKRD17.
YY1 controls expression of AP1G1; AP3D1; AP4S1; APBB1; APLP1; ARCN1; ARF1; ARFGEF1; ARHGEF17; ARID4A; ARMC8; ARMCX3; ARNT; ARPC2; ASB2; ASH1L; ASXL2; ATE1; ATF1; ATF4; ATP10B; ATP13A1; ATP5F1A; ATP5MC1; ATP5MC2.
YY1 controls expression of ATP5PB; ATP5PD; ATP6V0B; ATP6V0C; ATRX; B3GALT6; BAD; BAMBI; BCL11A; BCL11B; BCL2L1; BCL2L13; BEX3; BLID; BNC2; BOP1; BPTF; BRCA2; BRSK2; BTF3; BTRC; C19orf48P; C21orf58; C3orf36; C5.
YY1 controls expression of C9orf163; CAB39L; CABCOCO1; CACNA2D3; CACNB2; CACYBP; CALD1; CALHM4; CAMLG; CASC3; CASQ1; CASQ2; CAST; CBX4; CBX5; CCDC186; CCDC25; CCDC6; CCDC71; CCDC71L; CCN1; CCNB1IP1; CCND1; CCND2; CCNK.
YY1 controls expression of CCR3; CCSER2; CD164; CD3E; CD4; CD68; CDH10; CDH20; CDH6; CDK17; CDKL5; CDKN1B; CDKN2C; CELF1; CELSR3; CEP135; CERT1; CHCHD10; CHCHD7; CHD2; CHD4; CHFR; CHM; CIPC; CLK2.
YY1 controls expression of CLK4; CLPB; CLVS1; CNNM1; CNOT1; CNOT3; CNPY4; COX7B; COX8A; CPEB4; CPNE1; CPSF2; CRELD2; CREM; CRKL; CRMA; CSAD; CSDE1; CSE1L; CSNK1A1; CSNK1A1L; CTCF; CTDSP1; CUTA; CXADR.
YY1 controls expression of CYB5D2; DAP3; DDAH1; DDX17; DDX23; DDX39B; DDX3X; DDX6; DEAF1; DENND4A; DEPTOR; DGCR2; DHX15; DHX35; DIDO1; DISP2; DLG3; DLX1; DNAJB4; DNAJC22; DNASE2B; DOCK8; DOLK; DPAGT1; DSCAM.
YY1 controls expression of DSTN; DUSP10; DUSP26; DUSP7; DYNC1H1; DYNC2I2; DYRK1B; DZIP1; E2F3; E2F6; ECEL1; ECH1; EEF1A1; EEF1B2; EEF2; EFCAB2; EGR2; EGR3; EIF4A1; EIF4G1; EIF4G2; EIF5; ELAVL4; ELK3; EMC6.
YY1 controls expression of EMG1; EML4; EMSY; EN1; ENOX1; ENSA; EP300; EPC1; EPC2; EPS8L1; ERH; ETV1; EXOC6; EXOC7; EXT1; EZR; FAF1; FAM120C; FAM162A; FAM193B; FAM222B; FAM83H; FASTK; FBXL18; FBXO9.
YY1 controls expression of FBXW11; FBXW7; FHL3; FIZ1; FKRP; FLRT3; FNDC7; FOS; FOXN2; FOXN3; FOXO3; FOXP1; FOXP2; FTSJ3; FUS; FUT10; FUZ; FZD8; GABRA1; GAPDH; GBF1; GFER; GFRA3; GIGYF2; GIT2.
YY1 controls expression of GLG1; GNAI2; GNAO1; GPATCH4; GPBP1; GPR137; GPR162; GRIK2; GRIN2B; GTF2A1; GTF3C2; GTPBP1; H1-0; HAPSTR1; HEXIM2; HIC2; HIF1A; HMBOX1; HMGB2; HMGB3; HMGXB4; HNRNPA1; HNRNPC; HNRNPH3; HOXA2.
YY1 controls expression of HOXC10; HOXC4; HOXC6; HOXD10; HSF1; HSPA8; ID1; IDH3G; IER2; IL10; IL17B; ILF3; ING3; ING4; INO80D; INPPL1; INTS9; IP6K2; IRAK1; IRS4; IRX5; ISCU; IST1; IWS1; JARID2.
YY1 controls expression of JMJD6; JPT1; JTB; KANSL2; KAT7; KBTBD8; KCNMA1; KCNT2; KDM2A; KDM3A; KDM6A; KERA; KIAA1143; KIF15; KIF1B; KIRREL2; KIT; KLF7; KLHL23; KLHL28; KMT2E; KNTC1; KPNA6; KRTAP13-2; KTN1.
YY1 controls expression of L3MBTL2; LCP2; LHX9; LIMA1; LMNB1; LRRC4; LRRC41; LSM14A; LUC7L2; LUC7L3; LYPLA2; MAEA; MAGT1; MANF; MAP2K5; MAP3K20; MAP3K4; MAP4K3; MAP4K5; MAPT; MARK3; MAT2A; MATR3; MECOM; MED24.
YY1 controls expression of METTL16; METTL3; METTL4; MGAT4B; MGAT4C; MGME1; MIOS; MIR1-1HG; MIR503HG; MLIP; MNT; MOK; MORF4L2; MORN4; MPDU1; MRPL1; MRPL11; MRPL49; MRPL51; MTF2; MTFP1; MTMR2; MTMR3; MYF5; MYH11.
YY1 controls expression of MYL1; MYNN; MYO18A; MYO1E; N4BP2L2; NACA; NAPEPLD; NASP; NAT8L; NBEA; NCAM2; NCAPD2; NCAPH2; NCDN; NCOA6; NCOR1; NDC80; NDRG3; NDUFB1; NDUFS1; NDUFS8; NELFA; NETO1; NFE2L1; NFYA.
YY1 controls expression of NFYC; NLN; NPAS4; NR2C2; NRAS; NSF; NTRK3; NUDT3; NUFIP2; OARD1; ODAD3; ODF2; OPRM1; OSBPL11; OTX2; PAFAH1B1; PAGR1; PAPOLB; PAPOLG; PATZ1; PBX3; PCBP4; PCF11; PCIF1; PCNT.
YY1 controls expression of PCYT2; PDE4D; PDS5B; PDSS2; PDZRN4; PEG3; PEX7; PFN2; PHB2; PHC3; PHF12; PHF6; PHF8; PHOSPHO2; PHOX2B; PIAS1; PIAS3; PICK1; PIGL; PIGV; PITX1; PLAG1; PLPBP; PLXNB1; PMF1.
YY1 controls expression of PNRC2; POGLUT1; POLK; POLR2A; POLR3E; POPDC2; POU2F1; PPP1CC; PPP1R12B; PPP1R15B; PPP2CA; PPP2R2A; PPP2R2B; PPP2R5C; PPP4R2; PPP4R3B; PRDM10; PREPL; PRICKLE3; PRIMA1; PRKAB2; PRKACA; PRKAG1; PRKCSH; PRM1.
YY1 controls expression of PRPF38B; PRPSAP2; PRR34; PRRC2C; PSMB5; PSMC5; PSMD8; PSPC1; PTBP1; PTBP2; PTBP3; PTGR3; PTMA; PUM1; PWWP2B; PYM1; PYY; PYY2; R3HDM1; RAB10; RAB1A; RAB1B; RAB22A; RAB28; RAB4B.
YY1 controls expression of RAB5A; RAB8B; RABL6; RACGAP1; RAD21; RALA; RALGAPA1P1; RALGDS; RAPGEF4; RASGRP2; RASL11B; RBFOX1; RBM10; RBM12; RBM14; RBM15B; RBM26; RBM3; RBM39; RBM4B; RBM5; RBMS1; RBMX; RCC1L; RECK.
YY1 controls expression of RELA; REXO1; RFX1; RGS12; RGSL1; RHOA; RHOJ; RIF1; RIMS1; RLIM; RNF26; RNF43; RNF44; RNF5; RPIA; RPL10; RPL18A; RPL30; RPL35A; RPN1; RPP25L; RPRD1A; RPRD1B; RPRD2; RPS6KA3.
YY1 controls expression of RPS8; RRM1; RSRC2; RUFY1; RXRB; SAFB; SART3; SCAF8; SCML4; SCN3A; SCRN1; SCYL3; SEC23A; SEC23B; SELENOM; SELENOT; SEPTIN7; SERBP1; SETD2; SETD3; SF3A1; SFPQ; SFXN1; SGTB; SHANK2.
YY1 controls expression of SLC25A13; SLC25A19; SLC25A4; SLC26A6; SLC39A7; SLC39A9; SLC6A1; SLITRK5; SMCR8; SMYD5; SNAP25; SNRNP35; SNRPN; SNURF; SNX13; SNX17; SNX5; SOBP; SOX14; SP1; SPCS2; SPEF1; SPNS1; SPRY4; SRF.
YY1 controls expression of SRGAP2; SRRM2; SRSF1; SRSF2; SRSF3; SRSF5; SRSF7; SSH2; SSR4; STAG1; STRIP1; STRN3; STRN4; STX10; SUMO2; SYNCRIP; SYNE2; SYNGR1; SYT11; SZRD1; TAF15; TAF6; TAFAZZIN; TAL2; TAOK1.
YY1 controls expression of TAOK2; TAPT1; TAPT1-AS1; TARDBP; TAX1BP3; TBC1D14; TBC1D17; TCF4; TCTA; TCTN2; TENM1; TET2; TFAP4; TGIF1; TGM5; THAP1; TIA1; TIAL1; TJAP1; TLE3; TLK2; TMED10; TMEM187; TNKS2; TNR.
YY1 controls expression of TOGARAM1; TOMM40L; TOP3A; TP53BP1; TP53INP1; TPGS2; TPM1; TPM3; TRA2A; TRA2B; TRAF3; TRAPPC8; TRIM8; TSACC; TSPAN13; TSPYL2; TSSK1B; TSSK3; TTC17; TTI1; TTLL11; TUBA1A; TUG1; TXNDC12; U2AF2.
YY1 controls expression of UBA1; UBA52; UBAP1; UBC; UBE2J2; UBE2K; UBE2W; UBE3A; UBE4B; UBIAD1; UBL3; UBR3; UBR5; UBTF; UBXN11; UGGT1; UPF3B; UQCRH; USF1; USP14; UTP20; UTP4; VASP; VAX1; VEZF1.
YY1 controls expression of VSNL1; WASL; WDR13; WDR77; WNT3; WSB1; WTAP; YBX1; YPEL3; YWHAE; YY1AP1; ZBTB11; ZBTB4; ZBTB40; ZC3H11A; ZC3HC1; ZDHHC5; ZEB2; ZFAT; ZFP37; ZFP91; ZFX; ZFY; ZIC3; ZIM2.
YY1 controls expression of ZNF143; ZNF207; ZNF318; ZNF335; ZNF41; ZNF524; ZNF547; ZNF638; ZNF644; ZNF646; ZNF654; ZNF668; ZNF687; ZNF711; ZNF747; ZNF764; ZPBP2; ZZEF1; ZZZ3.
YY1 has its expression controlled by FOXO4; SP1; STAT3.